# BL8224 (ASXL2)

Organism: Homo sapiens
Source: Harmonizome dataset NURSA Protein Complexes
Set type: protein complex
Association: protein-protein complex associations by identification of protein in complex recovered using IP-MS
Measurement: protein complex by immuno-precipitation followed by mass spectrometry

Genes (31):
- TUBG1 (tubulin gamma 1)
- HSPB1 (heat shock protein family B (small) member 1)
- TUBGCP2 (tubulin gamma complex component 2)
- KDM1B (lysine demethylase 1B)
- CEP170 (centrosomal protein 170)
- CLPX (caseinolytic mitochondrial matrix peptidase chaperone subunit X)
- TUBB (tubulin beta class I)
- LUZP1 (leucine zipper protein 1)
- APOD (apolipoprotein D)
- PRKAG1 (protein kinase AMP-activated non-catalytic subunit gamma 1)
- HCFC1 (host cell factor C1)
- TFDP1 (transcription factor Dp-1)
- PARP1 (poly(ADP-ribose) polymerase 1)
- ACTB (actin beta)
- HSPA5 (heat shock protein family A (Hsp70) member 5)
- PLTP (phospholipid transfer protein)
- CLCF1 (cardiotrophin like cytokine factor 1)
- HSPA1L (heat shock protein family A (Hsp70) member 1 like)
- TUBA1C (tubulin alpha 1c)
- TUBB4B (tubulin beta 4B class IVb)
- WDR91 (WD repeat domain 91)
- FOXK2 (forkhead box K2)
- BRD4 (bromodomain containing 4)
- PCBP1 (poly(rC) binding protein 1)
- ASXL2 (ASXL transcriptional regulator 2)
- PCMT1 (protein-L-isoaspartate (D-aspartate) O-methyltransferase)
- ASAP2 (ArfGAP with SH3 domain, ankyrin repeat and PH domain 2)
- TUBGCP3 (tubulin gamma complex component 3)
- BAP1 (BRCA1 associated deubiquitinase 1)
- EEF1A1 (eukaryotic translation elongation factor 1 alpha 1)
- PRKAA1 (protein kinase AMP-activated catalytic subunit alpha 1)
